ZBTB43 (zinc finger and BTB domain containing 43)
Homo sapiens, TransmiR v3, ChIP-seq

Level 1: binding at a predicted promoter (34):
- hsa-mir-12118
- hsa-mir-12136
- hsa-mir-1227
- hsa-mir-1302-10
- hsa-mir-1302-3
- hsa-mir-153-1
- hsa-mir-2467
- hsa-mir-26a-1
- hsa-mir-3132
- hsa-mir-3191
- hsa-mir-340
- hsa-mir-3664
- hsa-mir-422a
- hsa-mir-4312
- hsa-mir-4440
- hsa-mir-4441
- hsa-mir-4442
- hsa-mir-4503
- hsa-mir-4526
- hsa-mir-4793
- hsa-mir-486-1
- hsa-mir-5190
- hsa-mir-582
- hsa-mir-608
- hsa-mir-613
- hsa-mir-626
- hsa-mir-6728
- hsa-mir-6772
- hsa-mir-6789
- hsa-mir-6835
- hsa-mir-6859-2
- hsa-mir-7-3
- hsa-mir-7161
- hsa-mir-7704

Level 2: binding at a promoter supported by high-throughput data (18):
hsa-mir-1253 hsa-mir-1284 hsa-mir-2909 hsa-mir-3680-1 hsa-mir-375 hsa-mir-4485 hsa-mir-4774 hsa-mir-5000 hsa-mir-5001 hsa-mir-5584 hsa-mir-591 hsa-mir-6070 hsa-mir-6512 hsa-mir-6792 hsa-mir-6859-3 hsa-mir-6866 hsa-mir-762 hsa-mir-8063
